Curated Gene Ontology annotations of one organism
Evidence codes: EXP inferred from experiment

extracellular region (cellular component, GO:0005576)
- C0HKQ2 (Brevinin-Eu): located in, EXP PMID:24168384
- C0HKQ1 (Cyanophlyctin-beta): located in, EXP PMID:24168384

Organism: Euphlyctis cyanophlyctis
